TAAR8 (Homo sapiens): relations recorded in curated interaction databases

TAAR8 interacts with SRPK1 (IntAct) [PMID 23602568].